dorsal root ganglion development
Sus scrofa, Gene Ontology annotations

The process whose specific outcome is the progression of a dorsal root ganglion over time, from its formation to the mature structure.

Identifier: GO:1990791
Synonyms: DRG development
Parent terms: is a ganglion development
Child terms with annotated genes: dorsal root ganglion morphogenesis (2)
Aspect: biological process
Evidence codes: IEA electronic annotation

Genes annotated directly (3):
- CTNNB1 (catenin beta 1): involved in, IEA
- POU4F2 (POU class 4 homeobox 2): involved in, IEA
- TUBB3 (tubulin beta 3 class III): involved in, IEA

Further genes annotated to more specific terms (2):
NRP1, NRP2
